spermidine transmembrane transporter activity
Escherichia coli K-12, Gene Ontology annotations

Enables the transfer of spermidine, N-(3-aminopropyl)-1,4-diaminobutane, from one side of a membrane to the other.

Identifier: GO:0015606
Parent terms: is a polyamine transmembrane transporter activity
Aspect: molecular function
Evidence codes: IBA biological aspect of ancestor; IDA direct assay; IEA electronic annotation; IMP mutant phenotype

Genes annotated directly (2):
- mdtJ (multidrug/spermidine efflux pump membrane subunit MdtJ): enables, IDA PMID:18039771; IMP PMID:18039771; IEA; IBA
- mdtI (multidrug/spermidine efflux pump membrane subunit MdtI): enables, IDA PMID:18039771; IMP PMID:18039771; IEA; IBA

Complexes and other annotated entities (1):
- MdtIJ spermidine export complex: enables, IDA PMID:18039771
